Organism: Rattus norvegicus
Source: Gene Ontology annotations
Aspect: biological process
Evidence codes: IDA direct assay; ISO sequence orthology

Genes annotated directly (3):
- B2m (beta-2 microglobulin): involved in, ISO
- Hes1 (hes family bHLH transcription factor 1): involved in, IDA PMID:11399758
- Hes5 (hes family bHLH transcription factor 5): involved in, IDA PMID:11399758

GO term: negative regulation of forebrain neuron differentiation
Any process that stops, prevents or reduces the frequency, rate or extent of forebrain neuron differentiation.
Identifier: GO:2000978
Parent terms: is a negative regulation of neuron differentiation; is a regulation of forebrain neuron differentiation
Regulates: negatively regulates forebrain neuron differentiation
